# nhr-47 (Nuclear hormone receptor family member nhr-47)

Organism: Caenorhabditis elegans
Source: TFLink, small- and large-scale evidence

Targets (1244):
aakb-1, aakb-2, aakg-5, abce-1, abcf-3, abhd-11.2, abhd-12, abhd-5.2, acdh-13, acer-1, acin-1, acl-1, aco-2, acs-4, act-4, adah-1, adm-2, adm-4, adpr-1, adr-1, agef-1, aha-1, ahsa-1, aipl-1, air-2,
ajm-1, aka-1, akap-1, akir-1, algn-10, algn-13, algn-14, algn-5, algn-6, alh-1, alh-9, aly-2, ama-1, apa-2, apb-1, apg-1, app-1, aps-1, aps-2, aps-3, apy-1, aqp-9, arf-6, ari-1.4, arid-1,
arrd-19, arv-1, arx-3, arx-6, arx-7, asb-2, asg-2, ash-2, atad-3, atf-6, atfs-1, atg-16.2, atg-18, atg-3, atg-9, atg9, atgp-2, atm-1, attf-2, attf-3, attf-5, ave-1, bag-1, bath-42, bcl-7,
bet-2, bir-1, bir-2, bli-6, bmy-1, bra-1, bre-5, btbd-10, bub-1, C51G7.1, calf-1, calu-2, cap-1, cap-2, cars-1, cash-1, cav-2, ccch-3, cccp-1, ccdc-47, ccnk-1, cct-1, cct-3, cct-5, cct-6,
cct-7, cct-8, ccz-1, cdc-14, cdc-48.1, cdc-6, cdc-73, cdk-11.2, cdk-12, cdk-5, cdk-7, cdk-9, cdkr-3, cdt-2, cebp-1, cebp-2, cec-1, cec-3, cec-5, ceclc-5, ced-5, ced-9, cee-1, ceh-20, ceh-21,
ceh-38, ceh-39, ceh-92, cel-1, cept-2, cest-5.1, cfim-1, chaf-2, chd-7, chin-1, chk-1, chmp-7, chst-1, cic-1, cisd-3.2, cJTB-like, cku-80, clec-104, clec-126, clec-53, clec-87, clh-5, clic-1, clp-4, clpp-1,
clu-1, cnb-1, cnnm-2, coa-3, cogc-2, cogc-3, cogc-4, cogc-8, coh-1, col-148, col-166, col-185, col-2, col-63, col-71, col-72, col-8, copa-1, copb-2, copd-1, copg-1, copz-1, coq-5, cox-10, cox-14,
cox-5B, cox-6A, cpf-1, cpf-2, cpn-3, cpna-3, cpsf-1, cpz-2, crh-1, csb-1, csc-1, cul-3, cup-2, cwc-15, cyb-1, cyc-1, cyc-2.1, cye-1, cyk-3, cyk-4, cyn-1, cyn-10, cyn-12, cyn-15, cyn-3,
cyn-4, cyp-33C4, dad-1, daf-10, daf-16, daf-3, dagl-2, dao-5, dcap-1, dcn-1, dcp-66, ddp-1, ddx-15, dhhc-10, dhhc-14, dhhc-7, dhhc-9, dhs-1, dhs-11, dhs-2, dhs-25, dhs-8, did-2, dip-2, disl-2,
dlc-1, dld-1, dli-1, dnc-2, dnc-3, dnj-10, dnj-11, dnj-12, dnj-13, dnj-14, dnj-19, dnj-22, dnj-29, dnj-7, dnj-9, dnsn-1, dog-1, dohh-1, dot-1.1, dph-2, dpl-1, dpm-3, dpy-22, dpy-23, dpy-27,
dpy-30, drap-1, drr-2, dscc-1, duo-3, dus-2, dvc-1, dxbp-1, dyf-3, eaf-1, ears-2, eas-1, eat-16, ech-2, edc-4, eea-1, eef-1A.1, eef-1B.1, eef-1B.2, eel-1, efl-1, efr-3, eftu-2, egg-5, egl-30,
ego-2, ehbp-1, eif-1, eif-1.A, eif-2Bbeta, eif-2Bdelta, eif-3.B, eif-3.C, eif-3.D, eif-3.E, eif-3.H, eif-6, ekl-1, ekl-4, ekl-5, ekl-6, elb-1, elpc-2, elpc-4, emb-1, emb-27, emb-4, emb-5, emc-6, enu-3.1,
eor-2, epg-6, epg-8, epn-1, erfa-1, erfa-3, ergi-3, erh-1, erm-1, ess-2, ets-6, evl-14, exo-1, exoc-7, exos-2, exos-3, exos-4.1, exos-8, exos-9, fah-1, fan-1, farl-11, fat-3, fbxa-10, fbxa-141,
fbxa-153, fbxa-190, fbxa-3, fbxa-63, fbxa-84, fbxa-90, fbxb-58, fbxb-85, fbxb-88, fbxc-19, fbxc-23, fem-2, fib-1, figl-1, fipp-1, fipr-17, fkb-1, fkb-7, fkh-7, fld-1, flp-23, fmo-5, fnta-1, frg-1, frm-10,
frpr-14, ftn-1, ftt-2, fubl-3, fust-1, fzo-1, gad-1, gap-3, gbas-1, gbf-1, gcc-1, gcn-1, gcna-1, gcy-33, gei-6, gei-8, gex-3, gfi-3, gfl-1, gfm-1, git-1, glit-1, glo-4, glr-6, gly-5,
gly-7, gly-9, gmeb-1, gmps-1, gob-1, gpap-1, gpc-2, gpr-1, gpr-2, gst-20, gst-27, gst-43, gtbp-1, gtsf-1, gut-2, hach-1, haf-3, haf-6, hat-1, hcp-3, hcp-6, hda-11, hda-6, hel-1, hex-3,
hgap-2, hil-2, hil-3, him-17, hinf-1, hint-3, hip-1, his-1, his-2, his-3, his-4, his-48, hlh-11, hmg-20, hmgr-1, hmgs-1, hpo-11, hpo-18, hpo-29, hpo-8, hpo-9, hpr-17, hpr-9, hrpa-1, hrpf-1,
hrpf-2, hrpu-2, hsp-110, hsp-6, hsp-60, hsr-9, hst-2, hst-6, htz-1, hum-2, hut-1, hxk-2, hxk-3, hyls-1, icd-1, icln-1, idh-2, idhb-1, idhg-1, ifbp-1, ife-2, ifet-1, ifg-1, ify-1, ikke-1,
ile-2, ima-1, imb-1, imb-2, immp-1, immt-1, imp-3, ins-14, ins-39, ints-1, ints-2, ints-4, ints-5, ints-8, ints-9, inx-13, ipgm-1, ipla-3, ipla-6, ire-1, irld-11, iscu-1, isw-1, isy-1, ivns-1,
jhdm-1, jmjc-1, jmjd-1.2, jmjd-4, jtr-1, kars-1, kat-1, kbp-3, kbp-4, kel-3, kin-3, kle-2, klp-11, klp-15, klp-18, klp-19, knl-2, knl-3, krr-1, kup-1, kvs-3, lact-9, larp-1, lcmt-1, ldh-1,
lem-3, lep-2, let-630, let-858, lev-9, lido-7, lim-8, lin-13, lin-14, lin-15B, lin-23, lin-28, lin-36, lin-45, lin-46, lin-49, lin-5, lin-59, lin-61, lin-7, lir-3, lit-1, lmd-3, lmp-1, lnp-1,
lpd-2, lpd-6, lpd-7, lpd-9, lrk-1, lron-10, lsd-1, lsm-1, lst-5, lst-6, lsy-13, lsy-2, maa-1, madf-11, madf-2, madf-9, mafr-1, mak-2, malt-1, manf-1, mans-3, maph-9, marb-1, marc-6, mars-1,
mask-1, mat-1, math-33, mau-2, mbf-1, mboa-7, mcd-1, mcm-2, mcm-5, mcm-7, mdf-2, mdt-1.2, mdt-19, mdt-22, mdt-6, meg-3, mek-5, mekk-3, mel-46, memb-1, mep-1, mes-2, mesp-1, metl-1, metl-17,
metl-2, metr-1, mev-1, mff-2, mib-1, mics-1, micu-1, mif-3, mif-4, mig-22, mig-5, misc-1, mix-1, mlc-5, mlcd-1, moag-4, mog-3, mog-4, mom-1, mpdu-1, mppb-1, mpz-3, mpz-5, mrck-1, mre-11,
mrp-2, mrpl-1, mrpl-12, mrpl-18, mrpl-20, mrpl-23, mrpl-28, mrpl-35, mrpl-39, mrpl-40, mrpl-44, mrpl-45, mrpl-47, mrpl-49, mrpl-55, mrpl-9, mrps-16, mrps-17, mrps-21, mrps-24, mrps-28, mrps-31, mrps-35, mrps-7, mrs-2,
mrt-2, mtm-3, mtm-5, mtss-1, mtx-1, mut-15, mvk-1, myrf-1, mys-1, nap-1, nars-1, nas-10, nasp-2, natb-1, natc-1, nath-10, nbet-1, ncbp-1, ndc-80, nduf-2.2, nduf-6, ndx-6, nefr-1, nep-26, nhl-2,
nhr-119, nhr-167, nhr-188, nhr-196, nhr-198, nhr-228, nhr-252, nhr-253, nhr-254, nhr-34, nhr-47, nhr-48, nhr-50, nhr-58, nhr-78, nhr-87, nhr-9, nifk-1, nlp-4, nmad-1, nmt-1, nog-1, nol-10, nol-14, nol-58,
nol-6, nola-3, nos-3, npp-10, npp-13, npp-14, npp-15, npp-16, npp-19, npp-22, npp-23, npp-3, npp-5, npp-6, npp-7, npp-8, npp-9, npr-23, nprt-1, nrd-1, nrde-2, nrde-4, nsf-1, nspc-17, nspe-8,
nspf-1, nstp-10, nsun-1, nsun-5, ntl-11, ntl-2.1, nuaf-1, nucb-1, nud-1, nuo-2, nurf-1, nyn-2, orc-1, orc-3, orc-5, osgl-1, ostf-4, otub-2, paa-1, pabp-2, pafo-1, pak-2, panl-3, paqr-1, par-2,
pas-1, pas-3, pash-1, pbrm-1, pbs-2, pbs-3, pch-2, pcmd-1, pcn-1, pde-12, pde-4, pdhb-1, pdhk-2, pdi-6, pdp-1, pdr-1, pen-2, perm-3, pfd-3, pfd-4, pfd-5, pfd-6, pghm-1, phb-1, phf-10,
phf-34, pho-11, pig-1, pigb-1, pigx-1, piit-1, pinn-1, pir-1, pisy-1, pix-1, pld-1, plp-1, plp-2, plrg-1, pnn-1, pole-1, pole-4, polk-1, ppgn-1, pph-4.2, pph-5, ppm-1.A, ppm-1.G, pptr-2, pqbp-1.1,
pqn-21, pqn-41, pqn-51, pqn-71, pqn-87, praf-3, prcc-1, pri-2, prmt-1, pro-3, prp-19, prp-31, prp-8, prpf-4, prx-19, psf-2, psf-3, ptl-1, pus-1, rab-18, rabx-5, rack-1, rad-23, rad-51, rad-54.L,
rad-54.L2, rae-1, ragc-1, ran-3, ran-4, ran-5, rars-1, rbbp-5, rbc-2, rbd-1, rbf-1, rbg-1, rbg-2, rbm-28, rbm-3.1, rbm-3.2, rbm-7, rbmx-2, rbr-2, rbx-1, rbx-2, rcor-1, rcq-5, rde-1, rde-10,
rde-2, rde-3, rde-4, rde-8, reps-1, rfc-2, rfc-4, rfl-1, rfp-1, rft-2, rga-2, rga-4, rga-8, rgr-1, rhy-1, ric-19, rict-1, riok-1, rme-4, rme-6, rmh-2, rnf-1, rnf-121, rnh-2, rnp-2,
rnp-6, rnr-1, rocf-1, romo-1, rpa-2, rpac-19, rpb-10, rpb-11, rpb-12, rpb-6, rpb-7, rpb-8, rpc-1, rpl-11.2, rpl-13, rpl-14, rpl-15, rpl-17, rpl-18A, rpl-19, rpl-21, rpl-22, rpl-23, rpl-23A.2, rpl-26,
rpl-28, rpl-29, rpl-3, rpl-32, rpl-35, rpl-35A, rpl-36, rpl-37A, rpl-38, rpl-4, rpl-6, rpl-7A, rpl-8, rpl-9, rpn-11, rpn-12, rpn-13, rpn-2, rpn-3, rpn-7, rpn-9, rpoa-1, rpoa-12, rps-12, rps-14,
rps-17, rps-19, rps-20, rps-23, rps-27, rps-27A, rps-3, rps-3A, rps-5, rps-6, rps-7, rps-8, rps-9, rpt-1, rpt-2, rpt-3, rrf-2, rrf-3, rrsr-1, rsa-1, rsa-2, rsd-3, rsl-24D1, rsp-1, rsp-2,
rsp-7, rsp-8, rsr-1, rsu-1, rtcb-1, rtfo-1, rund-1, ruvb-1, ruvb-2, sam-4, sams-3, san-1, sars-2, sas-4, sas-5, sas-6, sax-1, sax-2, scc-2, sco-1, scpl-3, scyl-1, sdc-1, sdha-1, sds-22,
sdz-1, sdz-35, sec-12, sec-15, sec-16A.1, sec-16A.2, sec-3, sec-5, sec-61.B, sel-10, sel-9, sep-1, serp-1.1, set-16, set-2, set-21, set-26, set-4, sftd-3, sfxn-1.2, sgt-1, shc-1, simr-1, sin-3, sip-1,
sir-2.1, sir-2.2, ska-1, ska-3, skih-2, slc-25A42, slc-30A9, slc-36.4, slrp-1, sly-1, sma-2, smc-3, smc-4, smc-5, smcl-1, smg-2, smg-8, smgl-2, smr-1, sms-2, smu-1, smu-2, sna-2, snf-6, snpc-3.4,
snpc-4, snpn-1, snr-1, snr-2, snr-6, snrp-40.1, snu-66, snx-13, snx-3, sod-1, sod-2, sop-2, sop-3, sor-3, sorf-1, spas-1, spat-3, spc-1, spcs-3, spd-1, spd-5, spds-1, spe-39, spe-48, spg-7,
spn-4, spr-2, spt-16, spt-5, sqd-1, sqv-4, sqv-6, srd-10, srd-4, sre-1, sre-27, srh-16, srh-170, srh-2, srh-89, sri-33, sri-5, SRP54, srpa-68, srr-10, sru-7, srv-15, srw-145, srx-125, srx-97,
srz-10, srz-44, ssb-1, ssup-72, sti-1, stip-1, sto-4, str-12, str-90, strl-1, strm-1, suca-1, sucl-1, suds-3, sup-35, sup-46, sup-9, sur-2, sut-2, swp-1, sws-1, swsn-1, swsn-3, swsn-6, swt-4,
syf-2, sym-3, sym-4, symk-1, sys-1, syx-5, szy-20, tads-1, taf-10, taf-11.3, taf-12, taf-6.2, taf-7.2, taf-8, tag-123, tag-124, tag-266, tag-267, tag-280, tag-281, tag-322, tag-340, tag-353, tag-65, tag-72,
tasp-1, tba-2, tbc-1, tbc-14, tbcb-1, tbck-1, tbg-1, tcab-1, tdo-2, tent-5, tfg-1, tftc-1, tgn-38, thoc-5, thoc-7, tiar-1, tim-1, timm-23, tin-9.1, tin-9.2, tipn-1, tmbi-4, tmed-10, tofu-1, tom-1,
tomm-20, tomm-7, top-2, tos-1, tost-1, tpp-2, trap-2, trap-3, tre-1, trm-1, trm-2A, trpp-6, trpp-9, trr-1, try-3, try-5, tsn-1, tsp-12, tsp-21, ttc-37, ttc-4, ttc-7, ttx-7, tub-2, tufm-1,
tufm-2, twf-2, twk-10, twk-13, twk-5, txbp-3, txdc-9, tyr-3, uba-2, uba-5, ubc-12, ubc-18, ubc-19, ubc-6, ubc-7, ubc-9, ubh-4, ubq-2, ubr-4, ubr-5, ubxn-1, ubxn-2, ubxn-3, ubxn-6, ucr-1,
ucr-2.1, ucr-2.2, uev-1, ufd-3, ufm-1, uggt-1, ugt-20, ugtp-1, unc-11, unc-112, unc-115, unc-23, unc-26, unc-33, unc-37, unc-40, unc-45, unc-50, unc-59, unc-61, unc-69, unc-76, unc-85, urm-1, usip-1,
usp-3, usp-39, usp-48, vars-1, vha-12, vha-13, vha-8, vig-1, vps-24, vps-25, vps-28, vps-32.1, vps-33.1, vps-33.2, vps-39, vps-4, vps-45, vps-60, wapl-1, wdr-46, wdr-5.3, wdr-60, wee-1.3, wip-1, wrb-1,
wrm-1, wrt-3, wts-1, xbx-3, xnd-1, xpa-1, xpo-2, Y73E7A.6, zhit-1, zip-11, zip-4, zipt-1, zipt-9, zoo-1, ztf-3, ztf-7, zwl-1, zyg-1, zyg-8
